# fructose 1,6-bisphosphate metabolic process

Organism: Schizosaccharomyces pombe
Source: Gene Ontology annotations
Aspect: biological process
Evidence codes: IBA biological aspect of ancestor

The chemical reactions and pathways involving fructose 1,6-bisphosphate, also known as FBP. The D enantiomer is a metabolic intermediate in glycolysis and gluconeogenesis.

Genes annotated directly (1):
- pfk1 (6-phosphofructokinase): involved in, IBA

Identifier: GO:0030388
Synonyms: fructose 1,6-bisphosphate metabolism
Parent terms: is a organophosphate metabolic process; is a carbohydrate derivative metabolic process
